Organism: Caenorhabditis elegans
Source: WormEnrichr library GO Molecular Function 2018
Set type: genes annotated to a Gene Ontology molecular function

Genes (30):
- adh-1 (Alcohol dehydrogenase 1)
- adh-5 (Alcohol dehydrogenase class-3)
- B0250.5 (putative 3-hydroxyisobutyrate dehydrogenase, mitochondrial)
- D2063.1 (alcohol dehydrogenase)
- dhrs-4 (Dehydrogenase/reductase SDR family member 4)
- dhs-19 (DeHydrogenases, Short chain)
- dhs-21 (L-xylulose reductase)
- dhs-29 (NADP-retinol dehydrogenase)
- dhs-3 (Protein dhs-3)
- dhs-4 (Short-chain dehydrogenase/reductase 3)
- ech-8 (Enoyl-CoA Hydratase)
- ech-9 (Enoyl-CoA Hydratase)
- F13D11.4 (NAD-dependent epimerase/dehydratase domain-containing protein)
- ger-1 (GDP-L-fucose synthase)
- gpdh-2 (Glycerol-3-phosphate dehydrogenase;putative glycerol-3-phosphate dehydrogenase 2)
- gspd-1 (Glucose-6-phosphate 1-dehydrogenase)
- hadb-1 (putative 3-ketoacyl-CoA thiolase)
- hmgr-1 (3-hydroxy-3-methylglutaryl coenzyme A reductase)
- hsd-1 (3beta-hydroxysteroid dehydrogenase/Delta(5)-Delta(4) isomerase 1)
- hsd-2 (3-beta hydroxysteroid dehydrogenase/isomerase domain-containing protein)
- hsd-3 (3-beta hydroxysteroid dehydrogenase/isomerase domain-containing protein)
- mdh-1 (Malate dehydrogenase, cytoplasmic)
- mdh-2 (Malate dehydrogenase, mitochondrial)
- men-1 (Malic enzyme)
- perm-1 (Epimerase domain-containing protein)
- phdh-1 (D-3-phosphoglycerate dehydrogenase)
- sodh-2 (Alcohol dehydrogenase 2)
- sqv-4 (UDP-glucose 6-dehydrogenase)
- T22D1.3 (CBS domain-containing protein;Inosine-5'-monophosphate dehydrogenase)
- Y37E11AM.3 (3-dehydrosphinganine reductase;3-ketodihydrosphingosine reductase)

Gene set: oxidoreductase activity, acting on the CH-OH group of donors, NAD or NADP as acceptor (GO:0016616)
